# LINC00615

Organism: Homo sapiens
Source: Enrichr library lncHUB lncRNA Co-Expression
Set type: genes whose expression correlates most with the named gene across public RNA-seq samples
Resource: https://amp.pharm.mssm.edu/lnchub/

Genes (100):
TUFT1 TMPRSS4 CCDC190 EIF4G1 ABCF3 CYP4F3 C4orf17 TBCCD1 SENP2 NFE2L2 PARL EIF2B5 TRIM16 MPP3 TMTC3 AKR1C1 AKR1C3 DHX35 TXNRD1 PSMD2 ACKR3 CD9 DCUN1D1 G6PD FBXO27
ATP2B1 RFC4 MAGEF1 GCLM LRRC4 PANX2 B4GALT4 SRXN1 TMEM17 PIGX RNF168 SLC35G1 MAP3K13 GPRC5D ABCA13 METAP1 MFN1 ME1 RASSF9 PNO1 PKP1 SLC49A4 THOC3 XXYLT1 AKR1C2
NDUFB5 DVL3 CCT4 TRIM49B NECTIN1 TP63 PDCD10 VPS8 CYP4F11 ZNF639 PGD POLR2H PNPT1 PCYT1A LSG1 ADAM23 ACAP2 AKR1B10 PTDSS1 FXR1 RBM19 CES1 GCLC SPAST YEATS2
RIT1 ABCC1 ABCC5 PRDX1 FAM131A CHAC2 DIPK2A RNF7 SELENOI DNAJB11 ADH7 KPNA1 OTX1 TRIM16L SOX2 OSTF1 ALG3 WNT5A HAS3 ACTL6A TMEM41A ARTN PEDS1 NTS ADAM17
